# Nortriptyline hydrochloride

Organism: Homo sapiens
Source: DSigDB
Evidence: PubChem bioassay activity

Targets (16):
- ABCB1 (ATP binding cassette subfamily B member 1)
- AR (androgen receptor): Potency 21.3138 uM; Potency 26.6032 uM
- CHRM1 (cholinergic receptor muscarinic 1)
- CHRM4 (cholinergic receptor muscarinic 4)
- CHRM5 (cholinergic receptor muscarinic 5)
- DRD1 (dopamine receptor D1)
- DRD2 (dopamine receptor D2)
- DRD3 (dopamine receptor D3)
- GLP1R (glucagon like peptide 1 receptor): Potency 6.3096 uM
- IDH1 (isocitrate dehydrogenase (NADP(+)) 1): Potency 23.1093 uM
- IL1B (interleukin 1 beta)
- KCNH2 (potassium voltage-gated channel subfamily H member 2): Potency 7.9433 uM
- KCNQ1 (potassium voltage-gated channel subfamily Q member 1)
- MLLT3 (MLLT3 super elongation complex subunit)
- PLCG1 (phospholipase C gamma 1)
- TDP1 (tyrosyl-DNA phosphodiesterase 1): Potency 9.2 uM; Potency 14.9631 uM; Potency 20.5962 uM
